Organism: Bos taurus
Source: Gene Ontology annotations
Aspect: molecular function
Evidence codes: IEA electronic annotation; ISS sequence or structural similarity

Genes annotated directly (2):
- DPEP1 (dipeptidase 1): enables, IEA; ISS
- MBLAC2 (metallo-beta-lactamase domain containing 2): enables, IEA; ISS

Genes annotated directly: enables, IEA (4):
- DCLRE1A (DNA cross-link repair 1A)
- DCLRE1B (DNA cross-link repair 1B)
- DPEP2 (dipeptidase 2)
- DPEP3 (dipeptidase 3)

GO term: beta-lactamase activity
Catalysis of the reaction: a beta-lactam + H2O = a substituted beta-amino acid.
Identifier: GO:0008800
Parent terms: is a hydrolase activity, acting on carbon-nitrogen (but not peptide) bonds, in cyclic amides
